# karyogamy involved in conjugation with cellular fusion

Organism: Candida parapsilosis CDC317
Source: Gene Ontology annotations
Aspect: biological process
Evidence codes: IEA electronic annotation

During sexual reproduction, the creation of a single nucleus from multiple nuclei as a result of fusing the lipid bilayers that surround each nuclei. This occurs after cytogamy.

Genes annotated directly (1):
- VPS22 (ESCRT-II subunit protein): acts upstream of or within, IEA

Identifier: GO:0000742
Parent terms: is a karyogamy; part of conjugation with cellular fusion
